regulation of T cell cytokine production
Macaca mulatta, Gene Ontology annotations

Any process that modulates the frequency, rate, or extent of T cell cytokine production.

Identifier: GO:0002724
Synonyms: regulation of T lymphocyte cytokine production; regulation of T-cell cytokine production; regulation of T-lymphocyte cytokine production
Parent terms: is a regulation of T cell mediated immunity; is a regulation of cytokine production involved in immune response
Regulates: regulates T cell cytokine production
Child terms with annotated genes: negative regulation of T cell cytokine production (7); positive regulation of T cell cytokine production (18); regulation of T-helper 2 cell cytokine production (9); regulation of T-helper 1 cell cytokine production (5)
Aspect: biological process
Evidence codes: IBA biological aspect of ancestor; IEA electronic annotation; ISS sequence or structural similarity

Genes annotated directly (3):
- TNFRSF1B (TNF receptor superfamily member 1B): involved in, IBA
- CCR2 (C-C motif chemokine receptor 2): involved in, IEA; ISS
- TRPM4 (transient receptor potential cation channel subfamily M member 4): involved in, IEA

Further genes annotated to more specific terms (24):
- ARG1 (arginase 1)
- B2M (beta-2-microglobulin)
- CD7 (CD7 molecule)
- CD81 (CD81 molecule)
- DENND1B (DENN domain containing 1B)
- FOXP3 (forkhead box P3)
- FZD5 (frizzled class receptor 5)
- HFE (homeostatic iron regulator)
- IFNB1 (interferon beta 1)
- IL18 (interleukin 18)
- IL18R1 (interleukin 18 receptor 1)
- IL1B (interleukin 1 beta)
- IL1R1 (interleukin 1 receptor type 1)
- IL4 (interleukin 4)
- MALT1 (MALT1 paracaspase)
- MAMU-F (major histocompatibility complex, class I, F)
- MAP3K7 (mitogen-activated protein kinase kinase kinase 7)
- NLRP3 (NLR family pyrin domain containing 3)
- PRKCZ (protein kinase C zeta)
- RSAD2 (radical S-adenosyl methionine domain containing 2)
- SMAD7 (SMAD family member 7)
- TBX21 (T-box transcription factor 21)
- TRAF2 (TNF receptor associated factor 2)
- TRAF6 (TNF receptor associated factor 6)
